# MMDA

Organism: Homo sapiens
Source: DSigDB
Evidence: Therapeutic Target Database

Modulator (3):
- SLC6A4 (solute carrier family 6 member 4)
- SLC6A3 (solute carrier family 6 member 3)
- SLC6A2 (solute carrier family 6 member 2)

Antagonist (3):
MAOA MAOB SLC18A2

Agonist (1):
HTR2A
